Organism: Homo sapiens
Source: Enrichr library DepMap WG CRISPR Screens Broad CellLines 2019
Set type: genes whose CRISPR knockout reduces the fitness of a cancer cell line
Resource: https://depmap.org/

Genes (426):
AAAS, ABCG1, ABHD12, ACD, ACTR5, AHCYL1, ALAD, ALAS1, ALDH18A1, AMY2A, ANKRD11, AP1G1, ARHGAP45, ARHGEF5, ARID1A, ARID2, ARPC2, ATIC, ATP1A3, ATP1B3, ATP5F1A, ATP6V0D1, ATP6V0E1, ATPAF2, B4GALT5,
BACC1, BBLN, BBS1, BCL2, BET1, BLTP2, BPTF, BRD1, BRIP1, BRPF1, BTAF1, C19orf38, C6orf136, CAD, CALCB, CAPN9, CARS2, CASC3, CBFB, CBLN1, CCDC74B, CCDC78, CCNC, CCND3, CCNL2,
CCP110, CD2BP2, CDC25B, CDCA3, CDK13, CEBPA, CENPP, CEP55, CEP97, CEPT1, CERS2, CFAP410, CHRND, CHTF18, CHTOP, CITED2, CLK2, CLPB, CLPS, CLUH, CMAS, CMIP, CNEP1R1, CNOT11, CNTNAP1,
COA5, COA6, COG7, COPS9, COQ10B, COQ5, COQ6, COQ7, COX11, COX19, COX20, COX4I1, COX6A1, COX6B1, COXFA4, CS, CSH2, CSTF2T, CTDNEP1, CTSF, CTU1, CUL7, CYB5B, CYFIP1, DARS2,
DAXX, DCPS, DDRGK1, DDX17, DDX28, DERL2, DHRS4, DIDO1, DLST, DNAAF5, DND1, DOLPP1, DPF2, DPY30, DROSHA, EEIG2, ELOVL1, EML2-AS1, EP300, EPC1, ERCC4, FAAP100, FADS2, FAM229A, FANCF,
FANCG, FANCI, FANCL, FAR1, FASTKD4, FBXO11, FBXO7, FBXW11, FECH, FIGNL1, FLT3, FOXRED1, FUT2, GAB2, GABARAP, GALE, GATAD1, GCLC, GCSH, GFI1, GFPT1, GNG3, GOLGA6L10, GOLGA6L6, GOT2,
GPHRA, GPRIN2, GSTM3, GTF3C3, H2AC18, H2BC10, H2BC15, H2BC18, H2BC21, H2BC3, H2BC5, HAX1, HEATR3, HEATR5B, HMBS, HMGXB3, HNRNPCL1, HNRNPUL2, HOXA10, HS6ST1, IFNLR1, IHO1, IMPDH1, INTS12, IRF2BP2,
IRF8, ISYNA1, ITPK1, KAT7, KCNK4, KDSR, KIF18B, KIF2C, KLC3, KLF7, KMT2A, KMT2D, KPNA2, KRAS, KRT16, KRTAP10-1, KXD1, LCE1E, LCE3A, LDLR, LEO1, LIAS, LIN52, LIPT1, LPAR2,
LPCAT3, LRRC75A, MAML1, MAP1LC3B, MAP2K7, MARCHF5, MARCHF6, MBD4, MBTD1, MCRS1, MDH2, MDM2, MDM4, MEAF6, MED13L, MED15, MED23, MED24, MED25, MED27, MEF2C, MEF2D, MEN1, METTL15, MEX3A,
MGAT1, MIDN, MIEN1, MLX, MON2, MRM2, MRPL23, MRPL37, MRPL51, MRPL58, MRPS2, MRTFA, MSL1, MT2A, MTERF4, MTF1, MTG1, MTMR3, MTO1, MUC20, MUS81, MXRA7, MYB, MZT2A, NAGLU,
NAIF1, NAMPT, NCKAP1L, NDUFA10, NDUFAF1, NDUFAF7, NDUFB2, NDUFB3, NDUFB9, NDUFC1, NDUFC2, NDUFS1, NDUFS8, NDUFV1, NDUFV2, NFATC2IP, NFYA, NIPBL, NOA1, NPM3, NSD1, NSMCE4A, NSUN4, NUBPL, ODR4,
OLFML2A, OR10A4, OR1E2, OR2A1, OR2T33, OR7G2, OVGP1, OXA1L, PAGR1, PAICS, PARN, PBRM1, PDCD6IP, PDE12, PDS5A, PEDS1, PFAS, PFDN4, PFKFB4, PFKL, PGM3, PGPEP1, PHF23, PI4KB, PIGH,
PLEKHN1, PMM2, POC1A, POLG, POMP, PPCDC, PPIAL4D, PPM1D, PPM1G, PRAMEF5, PRKAR1A, PRODH, PRODH2, PSME2, PTCD1, PTMA, PUS1, PXN, RAB5C, RAC3, RANBP3, RARA, RBM23, RBSN, RDH13,
RER1, RFK, RFWD3, RGPD2, RHEB, RHOA, RMND5A, RPIA, RPS10, RPUSD3, RRAGA, RSPH10B2, RXRA, S100A2, SAP130, SATB1, SCO1, SEC23B, SGPL1, SGPP1, SIAH1, SIK3, SLC35A1, SLC38A2, SLC39A9,
SLC3A2, SLC5A3, SLC7A1, SLC7A11, SLX1A, SMARCA4, SMARCC1, SMG8, SOX10, SP1, SP2, SP3, SPAG5, SPATA31A5, SPI1, SPTLC2, SPTSSA, SREBF1, SRPK1, SSB, STAT5B, STK11, STN1, SYT15, SYVN1,
TAF3, TECR, TEFM, TEPSIN, TERT, TFAP4, TLCD1, TMEM127, TMEM208, TMEM240, TREML2, TRIM28, TRIM49C, TRIP12, TRIT1, TRMT10C, TSC2, TSC22D2, TUFM, TVP23C, TYMS, UBE2G2, UBE2J2, UBE2K, UBE2Q1,
UBE2T, UFSP2, UGCG, UMPS, UQCC2, UROS, USH1G, USP17L5, VCPIP1, VPS16, VPS72, WARS2, WDR48, WSB1, XPOT, YJEFN3, YME1L1, ZBTB7A, ZC3H13, ZEB2, ZFAND5, ZFP36L2, ZNF622, ZNF629, ZNHIT1,
ZZZ3

Gene list: MV4-11
